Organism: Rattus norvegicus
Source: Reactome, Enrichment Map gene sets
Note: members projected from human orthologs

Genes (9):
Ago1 Ago2 Ago3 Ago4 Dicer1 Prkra Tarbp2 Tsn Tsnax

Pathway: Small interfering RNA (siRNA) biogenesis
Identifier: 10185533
